microRNA set: mitochondrial respiratory chain complex I (GO:0005747)
Species: Homo sapiens
Database: miEAA, GO Annotations indirect mature

microRNAs (506):
hsa-miR-6133, hsa-miR-3937, hsa-miR-5583-3p, hsa-miR-6800-3p, hsa-miR-3960, hsa-miR-4667-5p, hsa-miR-2467-3p, hsa-miR-6870-3p, hsa-miR-3928-3p, hsa-miR-125b-5p, hsa-miR-921, hsa-miR-1295a, hsa-miR-6873-3p, hsa-miR-551b-5p, hsa-miR-1976, hsa-miR-518e-5p, hsa-miR-6129, hsa-miR-4642, hsa-miR-518f-5p, hsa-miR-15a-3p, hsa-miR-520f-5p, hsa-miR-29a-5p, hsa-miR-6867-5p, hsa-miR-221-3p, hsa-miR-4722-5p,
hsa-miR-3652, hsa-miR-3657, hsa-miR-1257, hsa-miR-302f, hsa-miR-4510, hsa-miR-4649-3p, hsa-miR-3155a, hsa-miR-377-3p, hsa-miR-571, hsa-miR-602, hsa-miR-30c-1-3p, hsa-miR-6511a-5p, hsa-miR-7151-3p, hsa-miR-1224-3p, hsa-miR-4330, hsa-miR-4733-3p, hsa-miR-5690, hsa-miR-3126-5p, hsa-miR-6792-3p, hsa-miR-199b-5p, hsa-miR-99a-5p, hsa-miR-495-3p, hsa-miR-675-3p, hsa-miR-513a-3p, hsa-miR-4789-5p,
hsa-miR-222-5p, hsa-miR-769-3p, hsa-miR-455-3p, hsa-miR-4731-3p, hsa-miR-3194-3p, hsa-miR-607, hsa-miR-616-5p, hsa-miR-4669, hsa-miR-744-5p, hsa-miR-383-3p, hsa-miR-4699-3p, hsa-miR-3177-5p, hsa-miR-4432, hsa-miR-216a-3p, hsa-miR-196b-5p, hsa-miR-3689a-3p, hsa-miR-6779-5p, hsa-miR-548ba, hsa-miR-3681-3p, hsa-miR-608, hsa-miR-26b-5p, hsa-miR-4514, hsa-miR-6872-3p, hsa-miR-5580-3p, hsa-miR-371b-5p,
hsa-miR-1233-3p, hsa-miR-6501-3p, hsa-miR-188-3p, hsa-miR-373-5p, hsa-miR-4251, hsa-miR-2114-5p, hsa-miR-3173-3p, hsa-miR-643, hsa-miR-526a-5p, hsa-miR-3921, hsa-miR-493-5p, hsa-miR-6130, hsa-miR-342-5p, hsa-miR-6875-5p, hsa-miR-4528, hsa-miR-8485, hsa-miR-3152-5p, hsa-miR-6761-5p, hsa-miR-652-3p, hsa-miR-6876-5p, hsa-miR-488-5p, hsa-miR-4272, hsa-miR-30d-5p, hsa-miR-5701, hsa-miR-6825-5p,
hsa-miR-1909-3p, hsa-miR-6799-5p, hsa-miR-7110-5p, hsa-miR-548ag, hsa-miR-548ao-5p, hsa-miR-128-3p, hsa-miR-6739-3p, hsa-miR-4705, hsa-miR-150-5p, hsa-miR-6756-5p, hsa-miR-1253, hsa-miR-874-3p, hsa-miR-6508-5p, hsa-miR-591, hsa-miR-6780a-3p, hsa-miR-1291, hsa-miR-567, hsa-miR-18a-3p, hsa-miR-505-5p, hsa-miR-6852-3p, hsa-miR-5688, hsa-let-7e-5p, hsa-miR-6878-5p, hsa-miR-329-3p, hsa-miR-7152-5p,
hsa-miR-6768-3p, hsa-miR-199a-5p, hsa-miR-4279, hsa-miR-7160-5p, hsa-miR-4725-3p, hsa-miR-4430, hsa-miR-4746-3p, hsa-let-7a-2-3p, hsa-miR-4271, hsa-miR-6736-5p, hsa-miR-187-3p, hsa-miR-760, hsa-miR-5588-3p, hsa-miR-218-1-3p, hsa-miR-1-3p, hsa-miR-4716-3p, hsa-miR-4428, hsa-miR-4799-5p, hsa-miR-1247-3p, hsa-miR-6127, hsa-miR-1913, hsa-miR-4692, hsa-miR-3122, hsa-miR-2115-3p, hsa-miR-6766-5p,
hsa-miR-577, hsa-miR-1207-5p, hsa-miR-504-5p, hsa-miR-4650-3p, hsa-miR-193b-3p, hsa-miR-484, hsa-miR-4695-5p, hsa-miR-1827, hsa-miR-132-3p, hsa-miR-6722-3p, hsa-miR-6799-3p, hsa-miR-590-3p, hsa-miR-4252, hsa-miR-4468, hsa-miR-7703, hsa-miR-4755-3p, hsa-miR-3907, hsa-miR-4640-5p, hsa-miR-4728-5p, hsa-miR-197-5p, hsa-miR-5195-3p, hsa-miR-3914, hsa-miR-30b-3p, hsa-miR-5579-5p, hsa-miR-210-3p,
hsa-miR-3149, hsa-miR-6873-5p, hsa-miR-665, hsa-miR-197-3p, hsa-miR-6732-5p, hsa-miR-6884-5p, hsa-miR-4723-5p, hsa-miR-4762-3p, hsa-miR-6855-5p, hsa-miR-6513-5p, hsa-miR-3155b, hsa-miR-3671, hsa-miR-1279, hsa-miR-662, hsa-miR-4433a-3p, hsa-miR-1825, hsa-miR-5691, hsa-miR-6514-3p, hsa-miR-613, hsa-miR-877-5p, hsa-let-7f-5p, hsa-miR-92a-3p, hsa-miR-145-5p, hsa-miR-633, hsa-miR-324-3p,
hsa-miR-6128, hsa-miR-7110-3p, hsa-miR-5698, hsa-miR-6891-5p, hsa-miR-4801, hsa-miR-1255b-2-3p, hsa-miR-6889-3p, hsa-miR-4790-3p, hsa-miR-6504-5p, hsa-miR-6760-5p, hsa-miR-30c-2-3p, hsa-miR-3915, hsa-miR-6893-5p, hsa-miR-1301-5p, hsa-miR-140-5p, hsa-miR-3688-5p, hsa-miR-4793-3p, hsa-miR-520c-5p, hsa-miR-887-5p, hsa-miR-30e-5p, hsa-miR-634, hsa-miR-4329, hsa-miR-1224-5p, hsa-miR-6890-5p, hsa-let-7a-5p,
hsa-miR-372-5p, hsa-miR-4736, hsa-miR-6074, hsa-miR-3180-5p, hsa-miR-6798-5p, hsa-miR-7-5p, hsa-miR-568, hsa-miR-3175, hsa-miR-6834-5p, hsa-miR-183-3p, hsa-miR-23c, hsa-miR-1225-3p, hsa-miR-6870-5p, hsa-miR-6729-3p, hsa-miR-6512-3p, hsa-miR-193b-5p, hsa-miR-5011-5p, hsa-miR-30b-5p, hsa-miR-4777-5p, hsa-miR-8067, hsa-miR-6847-3p, hsa-miR-7155-5p, hsa-miR-4433a-5p, hsa-miR-877-3p, hsa-miR-3714,
hsa-miR-4284, hsa-miR-6851-5p, hsa-miR-30c-5p, hsa-miR-661, hsa-miR-4670-3p, hsa-let-7c-3p, hsa-miR-362-3p, hsa-miR-3929, hsa-miR-147b-3p, hsa-miR-6788-5p, hsa-miR-196a-5p, hsa-miR-6778-3p, hsa-miR-186-5p, hsa-miR-6770-5p, hsa-miR-219b-3p, hsa-miR-8065, hsa-miR-181a-5p, hsa-miR-6746-5p, hsa-miR-3130-3p, hsa-let-7b-5p, hsa-miR-5196-5p, hsa-miR-485-5p, hsa-miR-17-5p, hsa-miR-6848-3p, hsa-miR-6720-5p,
hsa-miR-891a-3p, hsa-miR-4726-5p, hsa-miR-23a-3p, hsa-miR-519b-5p, hsa-miR-562, hsa-miR-4533, hsa-miR-4751, hsa-miR-940, hsa-miR-4323, hsa-miR-637, hsa-miR-1277-5p, hsa-miR-6776-5p, hsa-miR-3941, hsa-miR-149-3p, hsa-miR-423-5p, hsa-miR-3682-5p, hsa-miR-3689b-3p, hsa-miR-148b-3p, hsa-miR-92a-2-5p, hsa-miR-548an, hsa-miR-6883-5p, hsa-miR-3064-5p, hsa-miR-371a-5p, hsa-let-7c-5p, hsa-miR-5590-5p,
hsa-miR-6794-5p, hsa-miR-5197-5p, hsa-miR-376a-3p, hsa-miR-17-3p, hsa-miR-379-5p, hsa-miR-7106-5p, hsa-miR-320c, hsa-miR-491-5p, hsa-miR-4476, hsa-miR-451b, hsa-miR-4524a-3p, hsa-miR-589-5p, hsa-miR-376b-3p, hsa-miR-3143, hsa-miR-3611, hsa-miR-6131, hsa-miR-99b-5p, hsa-miR-320a-3p, hsa-miR-27a-3p, hsa-miR-483-5p, hsa-miR-4659a-5p, hsa-miR-6734-5p, hsa-miR-4779, hsa-miR-24-3p, hsa-miR-6805-3p,
hsa-miR-1296-5p, hsa-miR-4753-5p, hsa-miR-297, hsa-miR-147a, hsa-miR-3529-5p, hsa-miR-125b-2-3p, hsa-miR-513c-3p, hsa-miR-3612, hsa-miR-3116, hsa-miR-376a-5p, hsa-miR-4691-5p, hsa-miR-6080, hsa-miR-3183, hsa-miR-4273, hsa-miR-4723-3p, hsa-miR-4293, hsa-miR-3688-3p, hsa-miR-6801-5p, hsa-miR-3606-5p, hsa-miR-6821-3p, hsa-miR-6512-5p, hsa-miR-526b-5p, hsa-miR-328-3p, hsa-miR-3689c, hsa-miR-125a-5p,
hsa-miR-1180-3p, hsa-miR-4701-3p, hsa-miR-3606-3p, hsa-miR-545-5p, hsa-miR-7153-3p, hsa-miR-4717-5p, hsa-miR-1910-3p, hsa-miR-7111-5p, hsa-miR-302c-5p, hsa-miR-4524b-3p, hsa-miR-6836-3p, hsa-miR-4467, hsa-miR-508-5p, hsa-let-7g-3p, hsa-miR-7976, hsa-miR-6807-5p, hsa-miR-4314, hsa-miR-10a-5p, hsa-miR-19b-3p, hsa-miR-149-5p, hsa-miR-659-3p, hsa-miR-206, hsa-miR-218-5p, hsa-miR-3170, hsa-miR-3909,
hsa-miR-6771-5p, hsa-miR-4768-3p, hsa-miR-130b-5p, hsa-miR-10b-5p, hsa-miR-3132, hsa-miR-890, hsa-miR-8089, hsa-miR-656-5p, hsa-miR-1303, hsa-miR-1264, hsa-miR-6785-5p, hsa-miR-3689d, hsa-miR-1226-3p, hsa-miR-4451, hsa-miR-6849-3p, hsa-miR-6089, hsa-miR-6718-5p, hsa-miR-203b-5p, hsa-miR-6752-5p, hsa-miR-6840-3p, hsa-miR-4700-5p, hsa-miR-4677-5p, hsa-miR-2110, hsa-miR-4303, hsa-miR-767-5p,
hsa-miR-543, hsa-miR-603, hsa-miR-4775, hsa-miR-6808-5p, hsa-miR-6769b-3p, hsa-miR-552-5p, hsa-miR-4735-5p, hsa-miR-3184-3p, hsa-miR-5093, hsa-miR-548as-3p, hsa-miR-519a-5p, hsa-miR-6780b-5p, hsa-miR-3976, hsa-miR-16-5p, hsa-miR-6790-3p, hsa-miR-1266-3p, hsa-miR-194-3p, hsa-miR-6755-5p, hsa-miR-6842-5p, hsa-miR-3974, hsa-miR-7150, hsa-miR-6780a-5p, hsa-miR-4727-5p, hsa-miR-4502, hsa-miR-3663-5p,
hsa-miR-4651, hsa-miR-30a-5p, hsa-miR-6742-3p, hsa-miR-523-5p, hsa-miR-205-5p, hsa-miR-6502-5p, hsa-miR-5704, hsa-miR-6829-3p, hsa-miR-4484, hsa-miR-6847-5p, hsa-miR-27b-3p, hsa-miR-8072, hsa-miR-5693, hsa-miR-4460, hsa-miR-4653-5p, hsa-miR-5004-5p, hsa-miR-5001-3p, hsa-miR-522-5p, hsa-miR-3168, hsa-miR-548ai, hsa-miR-324-5p, hsa-miR-671-5p, hsa-miR-642b-3p, hsa-miR-650, hsa-miR-378a-5p,
hsa-miR-3922-5p, hsa-miR-425-3p, hsa-miR-766-3p, hsa-miR-3173-5p, hsa-miR-4747-5p, hsa-miR-6738-3p, hsa-miR-1273h-5p, hsa-miR-8064, hsa-miR-518d-5p, hsa-miR-642a-3p, hsa-miR-4536-5p, hsa-miR-6775-3p, hsa-miR-7156-5p, hsa-miR-130a-5p, hsa-miR-4659b-5p, hsa-miR-146b-3p, hsa-miR-6832-5p, hsa-miR-214-5p, hsa-miR-548ax, hsa-miR-144-3p, hsa-miR-3120-3p, hsa-miR-1262, hsa-miR-519c-5p, hsa-miR-2113, hsa-miR-4776-3p,
hsa-miR-23b-3p, hsa-miR-6722-5p, hsa-miR-382-3p, hsa-miR-4326, hsa-miR-4763-3p, hsa-miR-3936, hsa-miR-100-5p, hsa-miR-1252-3p, hsa-miR-6843-3p, hsa-miR-1227-3p, hsa-miR-411-5p, hsa-miR-574-5p, hsa-miR-5197-3p, hsa-miR-450a-1-3p, hsa-miR-570-5p, hsa-miR-513a-5p, hsa-miR-6817-3p, hsa-miR-6791-3p, hsa-miR-320b, hsa-miR-5189-3p, hsa-miR-296-3p, hsa-miR-6811-3p, hsa-miR-7977, hsa-miR-6851-3p, hsa-miR-4478,
hsa-miR-4696, hsa-miR-3913-5p, hsa-miR-615-3p, hsa-miR-3650, hsa-miR-129-5p, hsa-miR-3174
